Set: positive regulation of DNA repair (GO:0045739)
Species: Caenorhabditis elegans
Database: WormEnrichr library Coexpression Predicted GO Biological Process 2018
Set type: genes predicted for the term from their co-expression with genes already linked to it

Genes (115):
C25G4.2, tag-151, M04F3.5, F26F2.7, wee-1.3, ints-2, F54C9.7, xpa-1, spd-1, lat-1, nxf-1, mel-28, gex-3, crml-1, unc-16, tbc-8, rcor-1, eri-3, ikke-1, such-1, phkb-1, nphp-4, aap-1, lpd-7, egg-4,
cdk-9, F30F8.10, vps-4, ani-1, gcy-19, scc-3, glp-1, nog-1, T09F3.2, pitr-1, ser-6, cyn-13, unc-71, skn-1, nprt-1, sep-1, chl-1, vab-1, mtm-3, let-711, dab-1, pfs-2, hpo-11, hsp-90, lin-28,
ZK632.12, pde-2, sin-3, lgc-30, smc-4, puf-3, magi-1, pcf-11, C01F1.6, C16A3.6, pup-2, impt-1, clk-2, met-2, M03C11.1, hpo-9, ocrl-1, mtm-6, dna-2, dyf-3, srgp-1, byn-1, smg-8, cyl-1, pvf-1,
npp-14, gtf-2H4, rheb-1, adss-1, mlst-8, vrk-1, tlk-1, dagl-2, ced-3, nhl-2, odr-10, rrf-3, lem-4, olrn-1, npp-6, efa-6, mre-11, prmt-1, kca-1, mep-1, npp-9, fzr-1, unc-40, tbcd-1, unc-34,
slfl-5, cye-1, cam-1, daf-5, zyg-9, lin-36, itsn-1, apr-1, trk-1, egl-27, top-3A, hmp-2, aka-1, him-6, lex-1
